Organism: Canis lupus familiaris
Source: Gene Ontology annotations
Aspect: molecular function
Evidence codes: IBA biological aspect of ancestor; IEA electronic annotation; ISS sequence or structural similarity

Genes annotated directly (8):
- MLH1 (mutL homolog 1): contributes to, IBA; IEA
- ANKLE1 (ankyrin repeat and LEM domain containing 1): enables, IBA; IEA
- PMS1 (PMS1 homolog 1, mismatch repair system component): contributes to, IBA; IEA
- ENDOG: enables, IBA; IEA
- EXOG: enables, IBA
- NME1 (non-metastatic cells 1, protein (NM23A) expressed in): enables, ISS
- MUS81: contributes to, IEA
- ZRANB3 (zinc finger RANBP2-type containing 3): enables, IBA; IEA

Genes annotated directly: enables, IEA (9):
ERCC4 BIVM DFFB MRE11 APLF ERCC5 RPS3 DNASE2B TATDN1

Further genes annotated to more specific terms (37):
RAD50, APEX2, ENDOV, NEIL1, XRCC1, TATDN3, OGG1, NEIL2, EME1, NEIL3, A0A8I3MZF9, NTHL1, FEN1, GEN1, A0A8I3P6F9, DNA2, RAG1, RBBP8, ALKBH1, DNASE2, MGME1, XRCC5, APEX1, RAD51C, POLB,
SND1, FAN1, DNASE1, SLX1A, ASTE1, DNASE1L2, DICER1, DNASE1L1, XRCC6, DNASE1L3, XRCC3, EXO1

GO term: DNA endonuclease activity
Catalysis of the cleavage of ester linkages within deoxyribonucleic acid by creating internal breaks.
Identifier: GO:0004520
Synonyms: endodeoxyribonuclease activity
Parent terms: is a endonuclease activity; is a DNA nuclease activity
Child terms with annotated genes: single-stranded DNA endonuclease activity (11); DNA-(apurinic or apyrimidinic site) endonuclease activity (15); DNA endonuclease activity, producing 5'-phosphomonoesters (13); DNA endonuclease activity, producing 3'-phosphomonoesters (9); deoxyribonuclease (pyrimidine dimer) activity (1); flap endonuclease activity (8); double-stranded DNA endonuclease activity (1)
